Pathway: Glycogenosis, Type VII. Tarui Disease
Species: Rattus norvegicus
Database: PathWhiz, Enrichment Map gene sets
Identifier: PW000507
Note: members projected from human orthologs

Genes (12):
Aldoa Bpgm Eno1 G6pc1 Galm Gpi Hk2 Pfkm Pgam2 Pgk1 Pklr Slc2a2
